Organism: Homo sapiens
Source: MSigDB 2026.2.Hs, Human Phenotype Ontology

Members (7):
- TP63 (tumor protein p63)
- KDM2B (lysine demethylase 2B)
- SMCHD1 (structural maintenance of chromosomes flexible hinge domain containing 1)
- IGSF3 (immunoglobulin superfamily member 3)
- PAX3 (paired box 3)
- NDUFB11 (NADH:ubiquinone oxidoreductase subunit B11)
- FGFR3 (fibroblast growth factor receptor 3)

Set: HP_LACRIMAL_DUCT_ATRESIA
Lacrimal duct atresia. A developmental disorder of the lacrimal drainage system that most often affects the lacrimal ostium and resulting in non-opening of the nasolacrimal duct. It usually results from a non-canalization of the nasolacrimal duct. [https://orcid.org/0000-0002-0736-9199]
Exact source: HP:0000564
